Organism: Homo sapiens
Source: Enrichr library GO Biological Process 2026
Set type: genes annotated to a Gene Ontology biological process
Resource: http://www.geneontology.org/

Genes (35):
ATP1A2, ATP1B1, CAMK2D, CASQ2, CSRP3, DMD, GRK2, GSN, KCNE1, KCNE5, KCNH2, KCNQ1, MYBPC3, MYH6, MYH7, MYL2, MYL3, MYL4, MYLK2, PIK3CA, RYR2, SCN1B, SCN2B, SCN3B, SCN4B,
SCN5A, SLC8A1, TCAP, TNNC1, TNNI1, TNNI2, TNNI3, TNNT2, TPM1, TTN

Gene set: Cardiac Muscle Contraction (GO:0060048)
